Curated Gene Ontology annotations of one organism
Evidence codes: ISS sequence or structural similarity

host cell cytoplasm (cellular component, GO:0030430)
- gag (Gag polyprotein): located in, ISS
- pol (Gag-Pol polyprotein): located in, ISS

host cell late endosome membrane (cellular component, GO:0044185)
- pol: located in, ISS

host cell plasma membrane (cellular component, GO:0020002)
- gag: located in, ISS
- pol: located in, ISS

Organism: Radiation murine leukemia virus
